Relations of Homo sapiens PRMT8 in MSigDB transcription factor motif sets, through Pathway Commons

PRMT8 has its expression controlled by CEBPA; DBP; ETV4; FOXA1; FOXJ1; FOXO4; GTF2A1; GTF2A2; HNF1A; IRF1; LEF1; MEF2A; MYOD1; NR1H3; PAX4; REST; RXRB; SMAD1; SRF; SRY; TAL1; TCF3; TCF4; TEAD1; TEF.
PRMT8 has its expression controlled by TFDP1; ZEB1.